Organism: Homo sapiens
Source: Enrichr library GeDiPNet 2023
Set type: genes associated with a disease
Resource: http://gedipnet.bicnirrh.res.in/

Genes (13):
- XK (X-linked Kx blood group antigen, Kell and VPS13A binding protein)
- EMD (emerin)
- TRPV4 (transient receptor potential cation channel subfamily V member 4)
- LMNA (lamin A/C)
- DES (desmin)
- TTN (titin)
- LDB3 (LIM domain binding 3)
- TTN-AS1 (TTN antisense RNA 1)
- TPI1 (triosephosphate isomerase 1)
- RYR1 (ryanodine receptor 1)
- MYH7 (myosin heavy chain 7)
- SGCD (sarcoglycan delta)
- ACTA1 (actin alpha 1, skeletal muscle)

Gene set: Neuromuscular Diseases
